GO term: negative regulation of iron ion import across plasma membrane
Species: Mus musculus
Database: Gene Ontology annotations
Description: Any process that stops, prevents or reduces the frequency, rate or extent of iron ions import across plasma membrane.
Identifier: GO:1904439
Parent terms: is a negative regulation of iron ion transmembrane transport; is a regulation of iron ion import across plasma membrane
Regulates: negatively regulates iron ion import across plasma membrane
Aspect: biological process
Evidence codes: IEA electronic annotation; ISO sequence orthology

Genes annotated directly (1):
- Iscu (iron-sulfur cluster assembly enzyme): involved in, IEA; ISO
